GOBP_REGULATION_OF_ENDOPLASMIC_RETICULUM_STRESS_INDUCED_INTRINSIC_APOPTOTIC_SIGNALING_PATHWAY
Homo sapiens, MSigDB 2026.2.Hs, GO biological process

regulation of endoplasmic reticulum stress-induced intrinsic apoptotic signaling pathway

Exact source: GO:1902235

Members (32):
APP BBC3 BCL2L1 BCL2L11 BOK CREB3 CREB3L1 DDIT3 EIF2AK3 ERP29 FCGR2B HERPUD1 HSPA1A HYOU1 IKBKG LRRK2 MAGEA3 NCK1 NCK2 OPA1 PARK7 PMAIP1 PRKN PTPN1 RNF183
SELENOS SIRT1 SYVN1 TMBIM6 TXNDC12 WFS1 XBP1
